Organism: Homo sapiens
Source: Enrichr library Rummagene transcription factors
Set type: gene sets mined from supplementary tables of open-access papers
Resource: https://rummagene.com/

Genes (30):
- SF3B1 (splicing factor 3b subunit 1)
- FGF23 (fibroblast growth factor 23)
- CDKN1B (cyclin dependent kinase inhibitor 1B)
- DDR1 (discoidin domain receptor tyrosine kinase 1)
- FANCA (FA complementation group A)
- CD70 (CD70 molecule)
- GNA13 (G protein subunit alpha 13)
- MAP2K2 (mitogen-activated protein kinase kinase 2)
- EPHB4 (EPH receptor B4)
- HSD3B2 (hydroxy-delta-5-steroid dehydrogenase, 3 beta- and steroid delta-isomerase 2)
- PIK3CB (phosphatidylinositol-4,5-bisphosphate 3-kinase catalytic subunit beta)
- NF1 (neurofibromin 1)
- PRKAR1A (protein kinase cAMP-dependent type I regulatory subunit alpha)
- HSD3B1 (hydroxy-delta-5-steroid dehydrogenase, 3 beta- and steroid delta-isomerase 1)
- AXIN1 (axin 1)
- FLT1 (fms related receptor tyrosine kinase 1)
- NT5C2 (5'-nucleotidase, cytosolic II)
- TEK (TEK receptor tyrosine kinase)
- PAX5 (paired box 5)
- U2AF1 (U2 small nuclear RNA auxiliary factor 1)
- IRS2 (insulin receptor substrate 2)
- BRAF (B-Raf proto-oncogene, serine/threonine kinase)
- KEL (Kell metallo-endopeptidase (Kell blood group))
- MSH6 (mutS homolog 6)
- RET (ret proto-oncogene)
- MEN1 (menin 1)
- RAD51B (RAD51 paralog B)
- CARD11 (caspase recruitment domain family member 11)
- CSF1R (colony stimulating factor 1 receptor)
- SOX9 (SRY-box transcription factor 9)

Gene list: PMC7877356-CAM4-10-529-s001.doc-0-AR AR
Study: PMC7877356
